# negative regulation of determination of dorsal identity

Organism: Mus musculus
Source: Gene Ontology annotations
Aspect: biological process
Evidence codes: IDA direct assay; IEA electronic annotation; ISO sequence orthology

Any process that stops, prevents, or reduces the frequency, rate or extent of determination of dorsal identity.

Genes annotated directly (3):
- Aida (axin interactor, dorsalization associated): acts upstream of or within, ISO PMID:17681137
- Ddit3 (DNA-damage inducible transcript 3): involved in, IDA PMID:16434966; IEA; ISO
- Sostdc1 (sclerostin domain containing 1): involved in, IEA; ISO

Identifier: GO:2000016
Parent terms: is a negative regulation of multicellular organismal process; is a regulation of determination of dorsal identity
Regulates: negatively regulates determination of dorsal identity
